GO term: positive regulation of neuron projection arborization
Species: Rattus norvegicus
Database: Gene Ontology annotations
Description: Any process that activates or increases the frequency, rate or extent of the process in which the anatomical structures of a neuron projection are generated and organized into branches.
Identifier: GO:0150012
Synonyms: positive regulation of neurite arborization; positive regulation of neurite branching; positive regulation of neuron projection branching
Parent terms: is a positive regulation of cell projection organization; is a positive regulation of developmental process; is a regulation of neuron projection arborization
Regulates: positively regulates neuron projection arborization
Aspect: biological process
Evidence codes: IEA electronic annotation; IGI genetic interaction; IMP mutant phenotype; ISO sequence orthology

Genes annotated directly (8):
- Dlg4 (discs large MAGUK scaffold protein 4): involved in, IGI with UniProtKB:Q61088 (occurs in hippocampal neuron) PMID:25424568
- Dvl1 (dishevelled segment polarity protein 1): involved in, IGI with Dvl2, Dvl3 (occurs in hippocampal neuron) PMID:25424568
- Dvl2 (dishevelled segment polarity protein 2): involved in, IGI with Dvl3, Dvl1 (occurs in hippocampal neuron) PMID:25424568
- Dvl3 (dishevelled segment polarity protein 3): involved in, IGI with Dvl2, Dvl1 (occurs in hippocampal neuron) PMID:25424568
- Fzd4 (frizzled class receptor 4): involved in, IGI with UniProtKB:Q61088 (occurs in hippocampal neuron) PMID:25424568; IEA; ISO
- Grip1 (glutamate receptor interacting protein 1): involved in, IMP PMID:15965473; IGI with UniProtKB:Q61088 (occurs in hippocampal neuron) PMID:25424568
- Map3k13 (mitogen-activated protein kinase kinase kinase 13): involved in, IEA; ISO
- Wnt5a (Wnt family member 5A): involved in, IGI with UniProtKB:P22725 (occurs in hippocampal neuron) PMID:25424568; ISO
